focal segmental glomerulosclerosis 1
Homo sapiens, Rat Genome Database disease ontology annotations

A focal segmental glomerulosclerosis that has material basis in an autosomal dominant mutation of the ACTN4 gene on chromosome 19q13.2.

Identifier: DOID:0111128
Synonyms: focal sclerosis with hyalinosis; FSGS1
Parent terms: is a autosomal dominant disease; is a focal segmental glomerulosclerosis
Evidence codes: IAGP association of genotype and phenotype; ISO sequence orthology; ISS sequence or structural similarity

Genes annotated directly (31):
- CFI (complement factor I): IAGP from ClinVar PMID:18825487
- ACTN4 (actinin alpha 4): IAGP from ClinVar; IAGP from OMIM; IAGP from ClinVar PMID:10700177; 5 more
- CFB (complement factor B): IAGP from ClinVar PMID:25741868
- WT1 (WT1 transcription factor): IAGP from ClinVar PMID:10571943; IAGP from ClinVar PMID:18559874; IAGP from ClinVar PMID:25145932
- EYA1 (EYA transcriptional coactivator and phosphatase 1): IAGP from ClinVar PMID:10991693
- SMARCAL1 (SNF2 related chromatin remodeling annealing helicase 1): IAGP from ClinVar PMID:11799392; IAGP from ClinVar PMID:17089404; IAGP from ClinVar PMID:25741868
- INF2 (inverted formin 2): IAGP from ClinVar PMID:21866090; IAGP from ClinVar PMID:25741868
- CD2AP (CD2 associated protein): IAGP from ClinVar PMID:25741868
- PMM2 (phosphomannomutase 2): IAGP from ClinVar PMID:10386614
- ARHGAP24 (Rho GTPase activating protein 24): IAGP from ClinVar
- C3 (complement C3): IAGP from ClinVar PMID:17634448
- MT-TL1 (mitochondrially encoded tRNA leucine 1 (UUA/G)): IAGP from ClinVar PMID:10799437
- PLCE1 (phospholipase C epsilon 1): IAGP from ClinVar PMID:18975016; IAGP from ClinVar PMID:25741868
- ACE (angiotensin I converting enzyme): treatment, ISO PMID:8505110
- SCARB2 (scavenger receptor class B member 2): IAGP from ClinVar PMID:25088547; IAGP from ClinVar PMID:25741868
- ITGB4 (integrin subunit beta 4): IAGP from ClinVar PMID:25741868
- NUP107 (nucleoporin 107): IAGP from ClinVar
- RPGRIP1L (RPGRIP1 like): IAGP from ClinVar PMID:19430481
- LAMB2 (laminin subunit beta 2): IAGP from ClinVar PMID:20556798; IAGP from ClinVar PMID:25741868
- NPHP1 (nephrocystin 1): IAGP from ClinVar PMID:25741868
- MYH9 (myosin heavy chain 9): IAGP from ClinVar PMID:19557653; IAGP from ClinVar PMID:24033266
- COQ2 (coenzyme Q2, polyprenyltransferase): IAGP from ClinVar PMID:25741868
- NPHS2 (NPHS2 stomatin family member, podocin): IAGP from ClinVar PMID:14978175
- LMX1B (LIM homeobox transcription factor 1 beta): IAGP from ClinVar PMID:25741868
- APOL1 (apolipoprotein L1): IAGP from ClinVar PMID:20635188
- NPHS1 (NPHS1 adhesion molecule, nephrin): IAGP from ClinVar PMID:11317351; IAGP from ClinVar PMID:25741868
- CRB2 (crumbs cell polarity complex component 2): IAGP from ClinVar PMID:25741868
- CUBN (cubilin): IAGP from ClinVar PMID:25741868
- COL4A5 (collagen type IV alpha 5 chain): IAGP from ClinVar PMID:10561141
- NPHP4 (nephrocystin 4): IAGP from ClinVar PMID:25741868
- COL4A4 (collagen type IV alpha 4 chain): IAGP from ClinVar PMID:17396119; IAGP from ClinVar PMID:24033266
